# increased number of double-strand break sites during vegetative growth

Organism: Schizosaccharomyces pombe
Source: PomBase single-locus phenotype annotations

A cell phenotype observed in the vegetative growth phase of the life cycle in which the number of sites of double-strand breaks in DNA is greater than normal.

Genes whose perturbation gives this phenotype (19):
- cdc22 (ribonucleoside reductase large subunit Cdc22): cdc22-M45 (unknown, Not assayed or wild type, microscopy) PMID:18180284
- swi1 (replication fork protection complex subunit Swi1): swi1delta (deletion, microscopy) PMID:17189249
- cdc27 (DNA polymerase delta subunit Cdc27): cdc27-K3 (amino_acid_mutation, Not assayed or wild type, microscopy) PMID:18180284
- tel2 (TTT co-chaperone complex LRR repeat subunit Tel2): tel2+ (wild_type, Knockdown, microscopy) PMID:17189249
- rad52 (DNA recombination mediator Rad52 (previously Rad22)): rad52delta (deletion, microscopy) PMID:18180284
- cdc6 (DNA-directed DNA polymerase delta Cdc6): cdc6-23 (amino_acid_mutation, Not assayed or wild type, microscopy) PMID:18180284
- cds1 (replication checkpoint kinase cds1): cds1delta (deletion, microscopy) PMID:18180284
- mcm6 (MCM DNA helicase complex subunit Mcm6): mis5-268 (unknown, Not assayed or wild type, microscopy) PMID:18180284
- mcm2 (MCM DNA helicase complex subunit Mcm2): cdc19-P1 (amino_acid_mutation, Not assayed or wild type, microscopy) PMID:18180284
- pof3 (F-box protein Pof3): pof3delta (deletion, gel electrophoresis) PMID:16997270; pof3delta (deletion, microscopy) PMID:16997270
- cdc17 (ATP-dependent DNA replication ligase Cdc17): cdc17-K42 (amino_acid_mutation, Not assayed or wild type, microscopy) PMID:18180284
- hrq1 (RecQ type DNA helicase Hrq1): hrq1-HD (amino_acid_mutation, Overexpression, microscopy) PMID:22064477
- asf1 (histone H3-H4 chaperone Asf1): asf1-33 (amino_acid_mutation, Not assayed or wild type, gel electrophoresis) PMID:22291963
- rad3 (ATR checkpoint kinase Rad3): rad3delta (deletion, microscopy) PMID:18180284
- mcb1 (mini-chromosome maintenance complex-binding protein mcb1): mcb1+ (wild_type, Overexpression, microscopy) PMID:21813639
- mcm7 (DNA replication licensing factor Mcm7): mcm7-98 (nucleotide_mutation, Not assayed or wild type, microscopy) PMID:18180284
- mcl1 (DNA polymerase alpha accessory factor Mcl1): mcl1delta (deletion, microscopy) PMID:16997270; mcl1delta (deletion, gel electrophoresis) PMID:16997270; mcl1-102 (amino_acid_insertion_and_deletion, Not assayed or wild type, gel electrophoresis) PMID:15915339
- rad51 (RecA family recombinase RAD51): rad51delta (deletion, microscopy) PMID:18180284
- mcm4 (MCM DNA helicase complex subunit Mcm4): cdc21-M68 (unknown, Not assayed or wild type, microscopy) PMID:32341083; cdc21-M68 (unknown, Not assayed or wild type, microscopy) PMID:18180284; mcm4-tstd (fusion_or_chimera, Not assayed or wild type, microscopy) PMID:32341083

Identifier: FYPO:0000455
Synonyms: accumulation of double-strand break sites during vegetative growth
Parent terms: is a cellular physical quality phenotype during vegetative growth; is a increased number of double-strand break sites; is a increased DNA damage during vegetative growth
Child terms with annotated genes: increased number of double-strand break sites during mitotic S phase (1)
